# positive regulation of actin nucleation (GO:0051127)

Organism: Homo sapiens
Source: miEAA, GO Annotations indirect mature

microRNAs (137):
- hsa-miR-6780a-5p
- hsa-miR-124-3p
- hsa-miR-5007-5p
- hsa-miR-99a-5p
- hsa-miR-6857-5p
- hsa-miR-6763-5p
- hsa-miR-4734
- hsa-miR-7977
- hsa-miR-4294
- hsa-miR-4510
- hsa-miR-6734-5p
- hsa-miR-182-3p
- hsa-miR-6801-5p
- hsa-miR-335-5p
- hsa-miR-6513-5p
- hsa-miR-2114-5p
- hsa-miR-3614-5p
- hsa-miR-6808-5p
- hsa-miR-4252
- hsa-miR-3913-5p
- hsa-miR-8485
- hsa-miR-593-3p
- hsa-miR-548a-3p
- hsa-miR-3160-3p
- hsa-miR-455-3p
- hsa-miR-7162-3p
- hsa-miR-1277-5p
- hsa-miR-1226-5p
- hsa-miR-142-3p
- hsa-miR-3126-5p
- hsa-miR-6779-5p
- hsa-miR-4755-5p
- hsa-miR-6129
- hsa-miR-5196-5p
- hsa-miR-2467-3p
- hsa-miR-3124-3p
- hsa-miR-103b
- hsa-miR-329-3p
- hsa-miR-1323
- hsa-miR-584-3p
- hsa-miR-362-3p
- hsa-miR-609
- hsa-miR-6828-3p
- hsa-miR-6810-5p
- hsa-miR-3122
- hsa-miR-6511a-5p
- hsa-miR-30c-2-3p
- hsa-miR-34b-3p
- hsa-miR-1227-3p
- hsa-miR-8080
- hsa-miR-3672
- hsa-miR-4725-3p
- hsa-miR-5582-3p
- hsa-miR-4789-3p
- hsa-miR-450a-2-3p
- hsa-miR-3150a-3p
- hsa-miR-6875-5p
- hsa-miR-4476
- hsa-miR-3194-3p
- hsa-miR-1267
- hsa-miR-6133
- hsa-miR-2110
- hsa-miR-3689a-3p
- hsa-miR-767-3p
- hsa-miR-6834-5p
- hsa-miR-4446-5p
- hsa-miR-4455
- hsa-miR-6127
- hsa-miR-1304-5p
- hsa-miR-3941
- hsa-miR-3689c
- hsa-miR-548o-3p
- hsa-miR-129-5p
- hsa-miR-548an
- hsa-miR-6788-5p
- hsa-miR-3163
- hsa-miR-5002-5p
- hsa-miR-6728-3p
- hsa-miR-5691
- hsa-miR-6502-3p
- hsa-miR-20b-3p
- hsa-miR-3689b-3p
- hsa-miR-410-3p
- hsa-miR-603
- hsa-miR-6864-3p
- hsa-miR-5006-3p
- hsa-miR-6876-5p
- hsa-miR-4715-3p
- hsa-miR-6130
- hsa-miR-1827
- hsa-miR-30b-3p
- hsa-miR-548ar-3p
- hsa-miR-548az-3p
- hsa-miR-4257
- hsa-miR-5588-3p
- hsa-miR-1910-3p
- hsa-miR-4487
- hsa-miR-4524a-3p
- hsa-miR-4533
- hsa-miR-6883-3p
- hsa-miR-4423-5p
- hsa-miR-744-3p
- hsa-miR-1305
- hsa-miR-4797-5p
- hsa-miR-190a-3p
- hsa-miR-940
- hsa-miR-335-3p
- hsa-miR-4271
- hsa-miR-383-3p
- hsa-miR-1273h-5p
- hsa-miR-6501-5p
- hsa-miR-6776-5p
- hsa-miR-8055
- hsa-miR-3612
- hsa-miR-5572
- hsa-miR-6500-3p
- hsa-miR-6516-5p
- hsa-miR-4786-5p
- hsa-miR-548f-3p
- hsa-miR-887-5p
- hsa-miR-4747-5p
- hsa-miR-5011-5p
- hsa-miR-367-5p
- hsa-miR-9500
- hsa-miR-450a-1-3p
- hsa-miR-6805-3p
- hsa-miR-4649-3p
- hsa-miR-650
- hsa-miR-30c-1-3p
- hsa-miR-6893-5p
- hsa-miR-6772-5p
- hsa-miR-891a-3p
- hsa-miR-558
- hsa-miR-6780b-5p
- hsa-miR-4789-5p
- hsa-miR-4260
- hsa-miR-548e-3p
